# hypertrophic cardiomyopathy 10

Organism: Caenorhabditis elegans
Source: Alliance of Genome Resources disease annotations
Evidence codes: IEA electronic annotation

A familial hypertrophic cardiomyopathy that has material basis in mutation in the MYL2 gene.

Associated genes (2):
- mlc-1 (Myosin regulatory light chain 1): implicated via orthology, IEA based on MYL2 (Hsa), Mlc2 (Dme)
- mlc-2 (Myosin regulatory light chain 2): implicated via orthology, IEA based on MYL2 (Hsa), Mlc2 (Dme)

Identifier: DOID:0110316
Synonyms: Cardiomyopathy, Hypertrophic, Mid-Left Ventricular Chamber Type, 2; CMH10; familial hypertrophic cardiomyopathy 10; FAMILIAL ISOLATED RESTRICTIVE CARDIOMYOPATHY
Parent terms: is a familial hypertrophic cardiomyopathy
